GO term: GPI anchor binding
Species: Bos taurus
Database: Gene Ontology annotations
Description: Binding to a glycosylphosphatidylinositol anchor. GPI anchors serve to attach membrane proteins to the lipid bilayer of cell membranes.
Identifier: GO:0034235
Synonyms: glycosylphosphatidylinositol binding
Parent terms: is a phospholipid binding; is a glycolipid binding
Aspect: molecular function
Evidence codes: IEA electronic annotation; ISS sequence or structural similarity

Genes annotated directly (4):
- DPEP1 (dipeptidase 1): enables, ISS
- GPAA1 (glycosylphosphatidylinositol anchor attachment 1): enables, IEA
- PIGT (phosphatidylinositol glycan anchor biosynthesis class T): enables, IEA
- PIGU (phosphatidylinositol glycan anchor biosynthesis class U): enables, IEA
